Inh L1 Pvalb Sst Asic4 (id:273)
Homo sapiens, Enrichr library HuBMAP ASCT plus B augmented w RNAseq Coexpression

Set type: marker genes of a cell type
Resource: https://hubmapconsortium.github.io/ccf-asct-reporter/

Genes (100):
- ADAM33 (ADAM metallopeptidase domain 33)
- ADCY6 (adenylate cyclase 6)
- ADGRL2 (adhesion G protein-coupled receptor L2)
- AMOTL2 (angiomotin like 2)
- ANGPTL2 (angiopoietin like 2)
- ANTXR1 (ANTXR cell adhesion molecule 1)
- BGN (biglycan)
- BOC (BOC cell adhesion associated, oncogene regulated)
- CACNA2D1 (calcium voltage-gated channel auxiliary subunit alpha2delta 1)
- CCDC80 (coiled-coil domain containing 80)
- CDC42BPA (CDC42 binding protein kinase alpha)
- CDH11 (cadherin 11)
- COL12A1 (collagen type XII alpha 1 chain)
- COL14A1 (collagen type XIV alpha 1 chain)
- COL16A1 (collagen type XVI alpha 1 chain)
- COL1A2 (collagen type I alpha 2 chain)
- COL3A1 (collagen type III alpha 1 chain)
- COL4A1 (collagen type IV alpha 1 chain)
- COL4A2 (collagen type IV alpha 2 chain)
- COL5A2 (collagen type V alpha 2 chain)
- CXCL12 (C-X-C motif chemokine ligand 12)
- DCN (decorin)
- DDAH1 (dimethylarginine dimethylaminohydrolase 1)
- DDR2 (discoidin domain receptor tyrosine kinase 2)
- DLC1 (DLC1 Rho GTPase activating protein)
- DOCK1 (dedicator of cytokinesis 1)
- DST (dystonin)
- EDIL3 (EGF like and discoidin domains 3)
- EDNRA (endothelin receptor type A)
- EFEMP1 (EGF-like fibulin extracellular matrix protein 1)
- EGFR (epidermal growth factor receptor)
- FARP1 (FERM, ARH/RhoGEF and pleckstrin domain protein 1)
- FAT1 (FAT atypical cadherin 1)
- FAT4 (FAT atypical cadherin 4)
- FBLN1 (fibulin 1)
- FBN1 (fibrillin 1)
- FBXL7 (F-box and leucine rich repeat protein 7)
- FERMT2 (FERM domain containing kindlin 2)
- FIBIN (fin bud initiation factor homolog)
- FKBP9 (FKBP prolyl isomerase 9)
- FSTL1 (follistatin like 1)
- GJA1 (gap junction protein alpha 1)
- GNG12 (G protein subunit gamma 12)
- IGFBP5 (insulin like growth factor binding protein 5)
- KANK2 (KN motif and ankyrin repeat domains 2)
- LAMA4 (laminin subunit alpha 4)
- LAMB1 (laminin subunit beta 1)
- LIFR (LIF receptor subunit alpha)
- LMOD1 (leiomodin 1)
- LRIG3 (leucine rich repeats and immunoglobulin like domains 3)
- LRP4 (LDL receptor related protein 4)
- LUM (lumican)
- MAGI1 (membrane associated guanylate kinase, WW and PDZ domain containing 1)
- MAP1B (microtubule associated protein 1B)
- MATN2 (matrilin 2)
- MID1 (midline 1)
- MPDZ (multiple PDZ domain crumbs cell polarity complex component)
- MXRA5 (matrix remodeling associated 5)
- MYLK (myosin light chain kinase)
- NCKAP1 (NCK associated protein 1)
- NCKAP5 (NCK associated protein 5)
- PAMR1 (peptidase domain containing associated with muscle regeneration 1)
- PARD3B (par-3 family cell polarity regulator beta)
- PARVA (parvin alpha)
- PCDH18 (protocadherin 18)
- PDGFRA (platelet derived growth factor receptor alpha)
- PDZRN3 (PDZ domain containing ring finger 3)
- PHLDB1 (pleckstrin homology like domain family B member 1)
- PLOD2 (procollagen-lysine,2-oxoglutarate 5-dioxygenase 2)
- PLPP3 (phospholipid phosphatase 3)
- PLSCR4 (phospholipid scramblase 4)
- POSTN (periostin)
- PPP1R3C (protein phosphatase 1 regulatory subunit 3C)
- PRELID2 (PRELI domain containing 2)
- PRICKLE2 (prickle planar cell polarity protein 2)
- PRKG1 (protein kinase cGMP-dependent 1)
- PRRX1 (paired related homeobox 1)
- PTPN21 (protein tyrosine phosphatase non-receptor type 21)
- PTPRG (protein tyrosine phosphatase receptor type G)
- RND3 (Rho family GTPase 3)
- SCARA3 (scavenger receptor class A member 3)
- SEMA5A (semaphorin 5A)
- SEMA6D (semaphorin 6D)
- SH3D19 (SH3 domain containing 19)
- SLIT2 (slit guidance ligand 2)
- SLIT3 (slit guidance ligand 3)
- STARD13 (StAR related lipid transfer domain containing 13)
- SULF1 (sulfatase 1)
- SVEP1 (sushi, von Willebrand factor type A, EGF and pentraxin domain containing 1)
- TANC1 (tetratricopeptide repeat, ankyrin repeat and coiled-coil containing 1)
- TEAD1 (TEA domain transcription factor 1)
- THSD4 (thrombospondin type 1 domain containing 4)
- THY1 (Thy-1 cell surface antigen)
- TIMP3 (TIMP metallopeptidase inhibitor 3)
- TJP1 (tight junction protein 1)
- TLN2 (talin 2)
- TMEM47 (transmembrane protein 47)
- TPM1 (tropomyosin 1)
- UACA (uveal autoantigen with coiled-coil domains and ankyrin repeats)
- YAP1 (Yes1 associated transcriptional regulator)
